Organism: Homo sapiens
Source: Enrichr library huMAP
Set type: proteins that physically interact with the named protein or belong to its complex
Resource: http://proteincomplexes.org/

Genes (11):
- FBXO7 (F-box protein 7)
- PSMA1 (proteasome 20S subunit alpha 1)
- PSMA2 (proteasome 20S subunit alpha 2)
- PSMA5 (proteasome 20S subunit alpha 5)
- PSMA7 (proteasome 20S subunit alpha 7)
- PSMB1 (proteasome 20S subunit beta 1)
- PSMB3 (proteasome 20S subunit beta 3)
- PSMB6 (proteasome 20S subunit beta 6)
- PSMB7 (proteasome 20S subunit beta 7)
- PSME4 (proteasome activator subunit 4)
- PSMG2 (proteasome assembly chaperone 2)

Gene list: PSME2
